sphingosine biosynthetic process
Candida dubliniensis CD36, Gene Ontology annotations

The chemical reactions and pathways resulting in the formation of sphingosine (sphing-4-enine), trans-D-erytho-2-amino-octadec-4-ene-1,3-diol, a long chain amino diol sphingoid base that occurs in most sphingolipids in animal tissues.

Identifier: GO:0046512
Synonyms: sphingosine anabolism; sphingosine biosynthesis; sphingosine formation; sphingosine synthesis
Parent terms: is a sphingosine metabolic process; is a diol biosynthetic process; is a sphingoid biosynthetic process
Aspect: biological process
Evidence codes: IEA electronic annotation

Genes annotated directly (1):
- DES1 (Des1p): acts upstream of or within, IEA
